SP2 (Homo sapiens): relations recorded in curated interaction databases

SP2 interacts with APP (BioGRID) [PMID 21832049]; BANP (IntAct/BioGRID) [PMID 21516116, 25416956, 32296183]; CINP (IntAct/BioGRID) [PMID 32296183]; E2F1 (BioGRID/HPRD) [PMID 10547281]; ELF4 (IntAct/BioGRID) [PMID 35140242]; ELK3 (IntAct/BioGRID) [PMID 35140242]; ESR1 (BioGRID) [PMID 15987735]; FEV (IntAct/BioGRID) [PMID 35140242]; FGFR3 (IntAct) [PMID 32814053]; FHL2 (IntAct/BioGRID) [PMID 25416956, 32296183, 33961781]; GSN (IntAct) [PMID 32814053]; H4C1 (BioGRID) [PMID 30804502]; H4C11 (BioGRID) [PMID 30804502]; H4C12 (BioGRID) [PMID 30804502]; H4C13 (BioGRID) [PMID 30804502]; H4C14 (BioGRID) [PMID 30804502]; H4C15 (BioGRID) [PMID 30804502]; H4C16 (BioGRID) [PMID 30804502]; H4C2 (BioGRID) [PMID 30804502]; H4C3 (BioGRID) [PMID 30804502]; H4C4 (BioGRID) [PMID 30804502]; H4C5 (BioGRID) [PMID 30804502]; H4C6 (BioGRID) [PMID 30804502]; H4C8 (BioGRID) [PMID 30804502]; H4C9 (BioGRID) [PMID 30804502].
SP2 interacts with HECW2 (BioGRID) [PMID 24163370]; HMGA2 (BioGRID) [PMID 33961781]; HNF4A (BIND) [PMID 14988562]; IRF1 (BioGRID) [PMID 19482358]; KLF15 (IntAct) [PMID 35016035]; MCM7 (IntAct/BioGRID) [PMID 25416956]; NFYC (IntAct/BioGRID) [PMID 32296183, 35140242]; NKX3-1 (BioGRID) [PMID 16201967]; NOTCH2 (BioGRID) [PMID 33961781]; NR0B2 (BioGRID) [PMID 17071613]; NR2C2 (BioGRID) [PMID 30463901]; NRF1 (IntAct/BioGRID) [PMID 32296183]; PML (BioGRID) [PMID 34795231]; QRICH1 (IntAct/BioGRID) [PMID 32296183]; RC3H2 (BioGRID) [PMID 30209976]; SHTN1 (BioGRID) [PMID 33961781]; SLFN11 (BioGRID) [PMID 33536335]; SOX2 (IntAct/BioGRID) [PMID 23667531]; SP1 (IntAct/BioGRID) [PMID 35140242]; SRF (IntAct) [PMID 35016035]; TNFRSF1B (BioGRID) [PMID 33961781]; UBQLN1 (IntAct) [PMID 32814053]; VWCE (BioGRID) [PMID 33961781]; ZDHHC17 (IntAct/BioGRID) [PMID 24705354].